Organism: Sus scrofa
Source: Gene Ontology annotations
Aspect: cellular component
Evidence codes: IEA electronic annotation

Genes annotated directly (3):
- IL18 (interleukin 18): part of, IEA
- IL18R1: part of, IEA
- IL18RAP: part of, IEA

GO term: interleukin-18 receptor complex
A protein complex that binds interleukin-18; comprises an alpha and a beta subunit.
Identifier: GO:0045092
Synonyms: IL-18 receptor complex
Parent terms: is a plasma membrane signaling receptor complex
